Gene set: TG(15:0/20:3n6/22:6(4Z,7Z,10Z,13Z,16Z,19Z))
Species: Homo sapiens
Database: Harmonizome dataset HMDB Metabolites of Enzymes
Link: http://www.hmdb.ca/metabolites/HMDB43509
Set type: metabolite
Association: protein-metabolite associations by manual literature curation
Measurement: association by literature curation

Genes (34):
CEL, CETP, CPT1B, MOGAT1, CPT1A, MOGAT3, LIPA, P4HB, MGLL, CD36, LPL, PNPLA3, LIPG, APOE, DGAT1, MTTP, DGAT2, APOB, APOA5, PLB1, PNLIP, APOA1, APOC3, PNLIPRP2, APOA4,
MOGAT2, LIPF, PNPLA4, CES1, CPT2, LIPE, SLC27A1, LIPC, PNLIPRP1
